Structure: photoreceptor outer segment layer
Species: Danio rerio
Database: Alliance of Genome Resources curated wild-type expression
Description: Layer of the retina composed of the outer segments of the photoreceptor cells. The photoreceptor outer segment is a specialized primary cilium consisting of a microtubule-based axoneme and regular stacks of membrane folds or disks containing the photopigments (opsins) required for the phototransduction cascade.
Identifier: ZFA:0001466
Synonyms: photoreceptor outer segment layers
Parent terms: is a anatomical entity; is a portion of tissue; part of retinal photoreceptor layer
Aspect: zebrafish anatomy

Genes expressed here (15):
- bbs1 (Bardet-Biedl syndrome 1): (Adult, mass spec) PMID:35277505
- bbs2 (Bardet-Biedl syndrome 2): (Adult, mass spec) PMID:35277505
- bbs4 (Bardet-Biedl syndrome 4): (Adult, mass spec) PMID:35277505
- bbs5 (Bardet-Biedl syndrome 5): (Adult, mass spec) PMID:35277505
- bbs7 (Bardet-Biedl syndrome 7): (Adult, mass spec) PMID:35277505
- bbs9 (Bardet-Biedl syndrome 9): (Adult, mass spec) PMID:35277505
- cerkl (CERK like autophagy regulator): (Larval:Day 4, immunohistochemistry) PMID:24735978
- crb1 (crumbs cell polarity complex component 1): (Larval:Day 5, immunohistochemistry) PMID:32817065
- dync1h1 (dynein, cytoplasmic 1, heavy chain 1): (Larval:Day 4, immunohistochemistry) PMID:20412557
- gnat2 (G protein subunit alpha transducin 2): (Larval:Day 6, immunohistochemistry) PMID:27079236
- opn1mw1 (opsin 1 (cone pigments), medium-wave-sensitive, 1): (Larval:Day 5, immunohistochemistry) PMID:20333246
- pcdh15b (protocadherin-related 15b): (Larval:Days 7-13, immunohistochemistry) PMID:34668518
- rho (rhodopsin): (Larval:Protruding-mouth, immunohistochemistry) PMID:18304522
- tert (telomerase reverse transcriptase): (Adult, immunohistochemistry) PMID:18157659
- ubap1lb (ubiquitin associated protein 1-like b): (Larval:Protruding-mouth, RNA in situ) PMID:38293907
